Organism: Homo sapiens
Source: Enrichr library Enrichr Users Contributed Lists 2020
Set type: gene lists contributed by users
Resource: https://maayanlab.cloud/Enrichr

Genes (858):
RUNX1T1, SYNPO2, CHL1, CENPI, NPR1, ANGPTL2, ERG, FAM162B, ECSCR, RAD54L, PLSCR4, CDH23, SLC2A4, NUF2, CXCL11, PLAC9, F12, ACADSB, MAB21L1, RDH5, UBE2C, MME, RERGL, RTKN2, PITX1,
BUB1B, MYOM1, KLHDC1, PDK4, LIN7A, TTK, APCDD1, ALDH1A2, PLK1, TACC3, EGR2, CCL11, CNIH2, SLC12A8, HSPA12B, SQLE, TMEM220, MELK, PNPLA7, PHYHD1, CLSPN, NAP1L2, KIF20A, ABAT, ANGPTL1,
TNFRSF9, LRFN5, PTTG1, RELN, FGF10, CCDC150, MCM4, ADAMTS15, LRRN4CL, PBK, KIF26B, AKR1C4, BUB1, TMEM132C, CYP3A5, PLIN1, CYP46A1, CPB1, PCDHGA6, MND1, CDO1, ISM1, RGS22, ALB, KLHL29,
HSPA12A, INMT, PSRC1, PI16, DBX2, F10, SLC1A7, AKAP12, GTSE1, TLL1, CYP2A13, TFPI, PRICKLE2, ATAD2, CIDEC, EGR3, CDC45, LRRN3, ATP1A2, PTGER3, PCK1, COL10A1, FMOD, BTG2, LRRTM2,
SAMD5, SEMA5A, LEPR, LDHD, DLGAP5, CXCL2, B3GALT1, CDC25C, TNXA, SEMA6D, ATOH8, SCN11A, CCNA2, PKMYT1, COL6A6, CLIC5, FOSB, MYBL2, RAPGEF3, ADAMTS14, SNCG, DSEL, DDO, ADCY5, SLCO5A1,
PLIN5, KANK3, CD302, STEAP2, HEPACAM, DUSP1, GGH, RAI2, GGTA1, RPH3AL, IGFBP6, GINS2, CORO2B, AFF3, MEOX2, SLC4A4, CIT, ABCC9, EXO1, BLM, DCLK1, THSD4, MMP28, NNAT, SCN4A,
KIF14, PDE8B, CHAD, FN1, ECM2, ABCG2, ULBP2, PPP1R12B, AGMAT, FAM47E-STBD1, TMEM132A, SLC39A4, ESPL1, EGR1, ABCA5, THRSP, KLF4, CYP4B1, EPAS1, ARHGEF15, SEMA3C, RBP4, EDA2R, GPAM, ADRA1A,
PYGM, TSLP, CKS2, PDZRN4, CYP4F22, RTN1, SLAMF8, LYPD1, TMEM171, RECQL4, ADAM19, MASP2, PDE5A, SOX11, OXTR, AGTR1, UBE2T, IFI30, AGR3, SLC14A2, TAT, TBC1D9, CENPE, MFAP2, CES1,
TPRG1, COX7A1, CRIM1, SEMA3D, ZCCHC24, ZWINT, EBF1, SHE, DIAPH3, SRL, DBNDD1, MUSTN1, SMC1B, ITM2A, KIF15, RNF180, PGR, CENPA, BMP8B, HSPB6, RCOR2, TFR2, TIMP4, SLC7A5, AKR1C1,
CCDC69, TMEM37, AASS, IL21R, MIF, CTTNBP2, KIF18B, MYRIP, BMX, STEAP4, ABCC6, GPX3, FABP4, ADH1C, PHLDB2, E2F8, NOSTRIN, CDKN3, DMGDH, SCN9A, STBD1, SH3D19, NIPSNAP3B, SHCBP1, CX3CR1,
LMNB2, SMYD1, FAM13A, OTX1, ARHGAP6, HPDL, LCA5, CD300LG, PDE1A, RACGAP1, OLFML1, SPC24, UTRN, GRIA1, ADRA2A, PPP1R14B, KIFC1, VIP, GDF10, TNN, GLYAT, TOP2A, TMEM150C, AMY1B, IBSP,
CTXN1, RAD51, DNAH6, TLCD1, AGAP1, TNNI3K, IRS1, RRM2, WSCD1, CDK1, CYP2A7, GRPR, PDE11A, MAST4, LGALS12, ZNF366, ACOX2, DNALI1, CHRDL1, PTTG3P, SSTR1, NIPSNAP3A, PAQR4, IL33, HMGB3,
HAGHL, NR5A2, CYBRD1, SVEP1, CNN1, FOS, CHTF18, PRTG, LAMA2, DNASE1L3, C1QTNF7, NOVA1, EGFLAM, ZBTB16, PDZD2, CASQ2, ITGA7, PCDHGA3, CHST5, POLQ, CILP2, SH2D2A, ABCB5, PAFAH1B3, TGFBR3,
PALMD, GIMAP8, RCC1, PLAT, LIFR, CCNB1, ERBB4, KIF4A, CAV2, ASPM, ULBP3, ERCC6L, NKAPL, EFCAB6, EME1, DEPDC1B, AOX1, CXCL12, CDC7, COL4A6, CDCA8, RUMY3, RUMY4, TRIM59, KLF15,
PALM, TXNIP, BIRC5, UBE2S, GIPC2, PGM5, NFE2L3, CABP1, TMTC1, GSTM3, GRIA4, ABCB1, HSD17B13, PRKD1, DCN, SEMA6A, SPRY1, AMY1C, PKHD1L1, MATN2, PLAUR, POC1A, HBB, GPR84, FPGT-TNNI3K,
GNAL, PRR19, AKR1C2, PTPRB, PELI2, ASPA, ABCA9, EDNRB, CENPW, TLX1, INHBA, TGFBR2, ADAMTS1, KIF4B, THSD1, ABLIM3, CDCA5, GINS4, PIWIL2, AURKB, FRY, GJB2, SYNE1, GPIHBP1, VIPR1,
LDB2, TACC1, RAD54B, KCNIP2, DLC1, TPPP, USHBP1, GPRIN1, IL6ST, ESM1, TNXB, STK32B, ECT2, PTPRT, CASP12, TRIP13, CLEC3B, NDC80, NAALAD2, CIDEA, CXCL14, OMD, KLF2, RTN4R, SCN2B,
GPRASP1, SPARCL1, TBX15, CCL8, TPX2, SCN7A, MYLK, OGN, PAPPA2, IQGAP3, CHAF1B, GPD1L, CCL13, DEPDC7, RBMS3, DEPDC1, C1QTNF9B, CAMK2N2, SOX17, KIF23, SLC16A3, BMPER, BCL2, RUNDC3B, FHL1,
EMCN, SGK2, EBF2, GCNT4, THRB, FEN1, PCDHGB7, TYMS, SLC16A12, PLIN4, STMN1, LRP1, MYOC, PID1, VGF, AR, GPD1, CPA1, AURKA, ADCY4, CXCL1, CENPN, COL11A1, PCDH19, SPRY2,
LPL, FHL5, TSPAN7, RUMY2, AQP7B, KLHL31, TROAP, MLXIPL, ZNF423, PCDHGA2, TSHZ2, ADAM8, CAPS2, ITIH5, APOD, AQP7, SGCG, RNASEH2A, ASF1B, CYP2A6, S1PR1, C1QTNF9, FZD4, SCN4B, DNMT3B,
MEX3A, P2RY6, ADAM33, BGN, FANCI, MSRB3, ADH1B, AQP1, CD34, ZFP36, FAT4, NXPH3, AMY1A, CKMT2, HSPB8, B3GNT4, CES1P1, POLN, TMEM47, CAB39L, CAPN11, STIL, ZNF880, PROS1, PYCR1,
RHOJ, CLDN19, RECK, PDE7B, PNPLA2, FAM47E, NDN, DENND2A, HJURP, IGSF10, INPP4B, FAM149A, ACSM5, FXYD1, PCDH9, FOXO1, ESR1, MAPT, WSCD2, EZH2, CXCL10, GPR34, LIPE, ADAMTS5, OIP5,
CDT1, EPYC, CCDC85A, IL4I1, CHEK1, GSN, TMEM232, TK1, SNCA, JAM2, UHRF1, FGF2, PHYHIP, NECAB1, ACER2, TAL1, NAV3, PEAR1, PRC1, GLDN, TNMD, GPR19, SLC7A2, ALDH1L1, DTX1,
CHAC1, FREM1, GNG11, MMP1, CCDC152, MCOLN2, MGLL, ABCA8, AVPR2, GLRA4, KLHL33, GHR, KLF9, TMT1A, DIXDC1, DACH1, LGI4, POLR2M, CITED1, MYZAP, KLB, ARHGAP20, E2F1, MMRN2, CKAP2L,
CPE, CCNE1, AHNAK, AKR1C3, TLR3, HMMR, PCDHGA5, DNA2, ADM2, NEK10, PDGFD, AMY2B, E2F7, IQUB, KPNA2, TIMP3, DKK3, FLRT2, CHST6, SPAG5, ECE2, ANGPT4, LRP8, F8, CENPM,
GSTM1, ADIPOQ, PLA2R1, NR3C1, BMP8A, FMO2, PRCD, CAV1, NR3C2, SORBS1, APOB, P2RY12, CFD, HES6, GAL, EFEMP1, ANLN, ADAMDEC1, LYVE1, SYNGR3, RDM1, TUBA1C, GCOM1, RELT, KL,
HELLS, GFRA1, BTNL9, LIMD2, PLEKHH2, SPC25, PTH1R, RNFT2, CDCA2, MMP13, ULBP1, CLDN11, ESCO2, PCDHGB6, HIF3A, LTBP4, PFKFB3, FAM13C, HSD17B6, SACK1D, NEIL3, CSRNP1, SCN3A, PRR7, CBX2,
LEP, MAMDC2, HOXA5, SRPX, GLIPR1L2, MASP1, CBX7, MMP11, LIMS2, NTRK2, NCAPG, CCNE2, SLC19A3, ITPR1, SEMA3G, HPSE2, GSTM5, KCND3, TEK, CACHD1, SCUBE2, G0S2, SOCS2, SLC40A1, ARHGAP11A,
TCEAL7, ADRB2, MMP27, LRRC2, DSCC1, POLE2, PER1, RGS5, RSPO3, CLDN5, KIF2C, FGF1, SCN3B, HSPB7, PLK4, KCNE1, HBD, MOCS1, PIF1, GRIK1, MYCT1, THSD7B, CLSTN2, PCDHGA9, GPR146,
CBS, TPO, MFSD2B, SKA3, HMGA1, CENPF, DMD, AMY2A, AMIGO2, KIF18A, BRIP1, LUZP2, ACACB, HLF, SLC17A7, GPC3, FMO5, NCAPH, GFAP, NEK2, LMNB1, TNS1, MYH7B, ISG15, MFAP4,
MRGPRF, CCDC158, YPEL4, FBXO43, SKA1, STAB2, SLIT3, E2F2, CPEB1, HRC, NTN4, CRHBP, MEOX1, CCNB2, SLC25A18, LAMA3, HOXD8, ALDH1A1, ACVR1C, CXCL3, MKI67, ZNF483, CA9, MYOCD, F3,
WDR62, CD36, MYH11, COL14A1, TTC28, MMRN1, CDC20, ROBO4, GINS1, CEP55, FANCA, CA4, VWF, DYNC2H1, HBA2, ENPP2, SCARA5, SH3BGRL2, ADHFE1, PAMR1, PREX2, SLC10A6, PTTG2, AQP7P3, MCM10,
PPP1R3C, TDO2, DPT, SSPN, PFKFB1, BMP4, LSR, ADH1A, AOC3, MAD2L1, RUMY1, DNAH9, LAMP3, CALCR, SYBU, HBA1, CENPK, EBF3, KIF11, EMX2OS, ANKRD29, MAOA, CDC6, CDCA7, TMEM88,
NUSAP1, EHD2, SPATA18, DLGAP2, RAD51AP1, XRCC2, PRR11, CNRIP1, LMOD1, PLXNA4, IGF1, DDN, DST, MCM2, KREMEN2, GREM2, CMYA5, TUBB3, FOXM1, TACR1, PDE2A, RNASE4, CD80, PPP1R1A, ABCA6,
CDCA3, CLEC5A, ANK2, CDC25A, DTL, FOXP3, PPARG, CTHRC1

Gene set: Genes differentially expressed between TNBC and Normal Breast.
